# neuron development

Organism: Canis lupus familiaris
Source: Gene Ontology annotations
Aspect: biological process
Further genes annotated only to more specific terms: 402
Evidence codes: IBA biological aspect of ancestor; IEA electronic annotation

The process whose specific outcome is the progression of a neuron over time, from initial commitment of the cell to a specific fate, to the fully functional differentiated cell.

Genes annotated directly (3):
- LOC486036 (ATPase, aminophospholipid transporter, class I, type 8A, member 2-like): involved in, IBA; IEA
- VSX1 (visual system homeobox 1): involved in, IBA; IEA
- DMD (dystrophin): involved in, IEA; IBA

Genes annotated directly: involved in, IBA (13):
ALX1 ALX3 ALX4 DRGX ESX1 ISX LOC119868502 LOC481034 PBX1 PBX2 PBX3 PHOX2A PHOX2B

Genes annotated directly: involved in, IEA (17):
ASCL1, ATAT1, ATP8A2, GABRA5, GABRB2, GABRB3, KDM1A, MYO7A, PACSIN1, POU3F2, TDP2, TENM1, TENM2, TENM3, TENM4, TGFB2, UGCG

Identifier: GO:0048666
Parent terms: is a cell development; part of neuron differentiation
Child terms with annotated genes: noradrenergic neuron development (1); neuron recognition (21); central nervous system neuron development (25); neuron projection development (362); neuromast hair cell development (1); photoreceptor cell development (20); neuron maturation (17); cell morphogenesis involved in neuron differentiation (226); peripheral nervous system neuron development (2); inner ear receptor cell development (15)
